# spermatid development

Organism: Rattus norvegicus
Source: Gene Ontology annotations
Aspect: biological process
Evidence codes: IBA biological aspect of ancestor; IEA electronic annotation; IEP expression pattern; IMP mutant phenotype; ISO sequence orthology; ISS sequence or structural similarity; NAS non-traceable author statement; TAS traceable author statement

The process whose specific outcome is the progression of a spermatid over time, from its formation to the mature structure.

Genes annotated directly (40):
- Adad1 (adenosine deaminase domain containing 1): acts upstream of or within, ISO | involved in, ISS; ISO
- Adcy10 (adenylate cyclase 10): involved in, IEP PMID:14697363
- Btg1 (BTG anti-proliferation factor 1): involved in, NAS PMID:7588335
- Capza3 (capping actin protein of muscle Z-line subunit alpha 3): acts upstream of or within, ISO | involved in, IEP PMID:9406198; IEA
- Ccdc146 (coiled-coil domain containing 146): acts upstream of or within, ISO | involved in, ISS; IEA; ISO
- Ccdc42 (coiled-coil domain containing 42): involved in, IBA; IEA; ISO
- Cdyl (chromodomain Y-like): involved in, ISS; IBA; ISO
- Dhh (desert hedgehog signaling molecule): acts upstream of or within, ISO | involved in, IEP PMID:21893610
- Dpy19l2 (dpy-19 like 2): acts upstream of or within, ISO | involved in, ISO
- Drc9 (dynein regulatory complex subunit 9): acts upstream of or within, ISO | involved in, ISS; ISO
- Dync1h1 (dynein cytoplasmic 1 heavy chain 1): involved in, IEP PMID:8006076
- Dynll1 (dynein light chain LC8-type 1): involved in, IEP PMID:15983119
- Fscn3 (fascin actin-bundling protein 3): involved in, TAS PMID:11925108
- Gapdhs (glyceraldehyde-3-phosphate dehydrogenase, spermatogenic): involved in, IEP PMID:17375205
- Gli1 (GLI family zinc finger 1): involved in, IEP PMID:21893610
- Limk2 (LIM domain kinase 2): involved in, TAS PMID:10512679
- Nectin2 (nectin cell adhesion molecule 2): acts upstream of or within, ISO | involved in, ISO
- Nme5 (NME/NM23 family member 5): acts upstream of or within, ISO | involved in, IEA; ISO
- Nme8 (NME/NM23 family member 8): involved in, NAS PMID:12909633
- Odf2 (outer dense fiber of sperm tails 2): involved in, IEP PMID:9698445
- Pebp1 (phosphatidylethanolamine binding protein 1): involved in, IEP PMID:9508097; TAS PMID:9508097; IEA
- Ppp2r2b (protein phosphatase 2, regulatory subunit B, beta): involved in, IEP PMID:8389301
- Prkg1 (protein kinase cGMP-dependent 1): involved in, IEP PMID:15713832
- Prm2 (protamine 2): acts upstream of or within, ISO | involved in, IEA; IBA
- Ptch1 (patched 1): involved in, IEP PMID:21893610
- Ran (RAN, member RAS oncogene family): involved in, IEP PMID:12211070
- Rfx2 (regulatory factor X2): involved in, ISS; IBA; ISO
- Rimbp3 (RIMS binding protein 3): involved in, IBA; ISO
- Rnf38 (ring finger protein 38): involved in, NAS PMID:12533418
- Sbf1 (SET binding factor 1): involved in, IMP PMID:27335132
- Sec23ip (SEC23 interacting protein): acts upstream of or within, ISO | involved in, IBA
- Smarca2 (SWI/SNF related BAF chromatin remodeling complex subunit ATPase 2): involved in, IEP PMID:22215678
- Smarca4 (SWI/SNF related BAF chromatin remodeling complex subunit ATPase 4): involved in, IEP PMID:22215678
- Smarce1 (SWI/SNF related BAF chromatin remodeling complex subunit E1): involved in, IEP PMID:22215678
- Spink2 (serine peptidase inhibitor, Kazal type 2): acts upstream of or within, ISO | involved in, IEA; ISS; IBA; ISO
- Sufu (SUFU negative regulator of hedgehog signaling): involved in, IEP PMID:21893610
- Tcp1 (t-complex 1): involved in, TAS PMID:12915127
- Tmsb10 (thymosin, beta 10): involved in, TAS PMID:1744129
- Tssk1b (testis-specific serine kinase 1B): involved in, IBA; IEA; ISO
- Tssk3 (testis-specific serine kinase 3): involved in, IBA; IEA; ISO

Genes annotated directly: involved in, ISS; ISO (12):
Acrbp, Actl7a, Adgrg2, Ccdc63, Cib1, Ddx25, Dnah12, Fxr1, Kat5, Klc3, Spacdr, Tdrd5

Genes annotated directly: acts upstream of or within, ISO (59):
Lrrc46, Septin4, Trip13, Ddias, Ube2j1, Cfap52, Zmynd15, Dmc1, Hspa2, Pygo1, Ybx2, Aff4, Cep131, Fndc3a, Bbs4, Nup210l, Spo11, Kit, Tarbp2, Taf7l, Osbp2, Zfp42, Brip1, Rec8, Rsph1,
Ccnb1ip1, Cep112, Rnf17, Cep70, Qki, Oca2, Celf1, Ccdc188, Tmf1, Slc71a1, Ehmt2, Fancg, Frey1, Mei1, Hook1, Fshr, Strbp, Jam3, Pdilt, Ift56, Insl6, Ica1l, Alms1, Six5, Mkks,
C5h1orf94, Prm1, Pmfbp1, Pank2, Pithd1, Klhl10, Slirp, Pacrg, Ccdc183

Genes annotated directly: involved in, IEA; ISO (16):
- Adad2 (adenosine deaminase domain containing 2)
- Adgb (androglobin)
- Ccdc62 (coiled-coil domain containing 62)
- Cep57 (centrosomal protein 57)
- Fam170a (family with sequence similarity 170, member A)
- Fndc8 (fibronectin type III domain containing 8)
- Iqcn (IQ motif containing N)
- Meioc (meiosis specific with coiled-coil domain)
- Piwil1 (piwi-like RNA-mediated gene silencing 1)
- Sox30 (SRY-box transcription factor 30)
- Sun5 (Sad1 and UNC84 domain containing 5)
- Tssk2 (testis-specific serine kinase 2)
- Tssk4 (testis-specific serine kinase 4)
- Ttc21a (tetratricopeptide repeat domain 21A)
- Tubg1 (tubulin, gamma 1)
- Ythdc2 (YTH N6-methyladenosine RNA binding protein C2)

Genes annotated directly: involved in, ISO (18):
Adrm1, Armc3, Ccdc159, Ccdc178, Cfap70, Eif4g3, Epc1, Galntl5, Ing2, Jam2, Nsun2, Pdcl2, Pld6, Septin14, Spata16, Stk11, Tnk2, Tuba8

Genes annotated directly: involved in, IEA (5):
Fam209a, Garin1a, Garin1b, Garin4, Pbp2

Genes annotated directly: involved in, ISS; IEA; ISO (4):
Ccin, Septin12, Tnp1, Ccdc181

Genes annotated directly: acts upstream of or within, ISO | involved in, IEA (4):
Garin5b, Garin3, Garin2, Garin5a

Genes annotated directly: involved in, IBA (11):
- 3830403N18Rikl (RIKEN cDNA 3830403N18 gene like)
- Fam9b (family with sequence similarity 9, member B)
- LOC100911047 (X-linked lymphocyte-regulated protein 3A-like)
- LOC134484028 (X-linked lymphocyte-regulated protein 3A-like)
- LOC134484030 (X-linked lymphocyte-regulated protein 5C-like)
- LOC134484061 (uncharacterized LOC134484061)
- Sycp3 (synaptonemal complex protein 3)
- Sycp3l2 (synaptonemal complex protein 3 like 2)
- Tssk6 (testis-specific serine kinase 6)
- Xlr3a (X-linked lymphocyte-regulated 3A)
- Xlr4a (X-linked lymphocyte-regulated 4A)

Further genes annotated to more specific terms (131):
Abhd2 Actl9 Actl9b Agfg1 Armc12 Armc2 Axdnd1 Bbof1 Bbs2 Brdt Bsph1 Bsph2 Cabcoco1 Cabyr Catsper2 Catsper3 Catsper4 Catsperb Catsperd Catspert Catsperz Ccdc136 Ccdc38 Ccer1 Ccr6
Cep128 Cep78 Cfap119 Cfap157 Cfap20 Cfap206 Cfap43 Cfap44 Cfap47 Cfap53 Cfap54 Cfap57 Cfap58 Cfap61 Cfap65 Cfap69 Cfap97d1 Cftr Chd5 Chn2 Cylc1 Cylc2 Dcaf17 Defb1 Dld
Dmrtc2 Dnah1 Dnah3 Dnah7 Dnali1 Dnhd1 Drc1 Drc7 Dzip1 Efcab9 Fabp9 Fsip1 Fsip2 Gk2 Gopc H1f7 H2bc1 Hmgb2 Hmgb2l1 Hmgb2l2 Ift81 Ift88 Iqcf1 Izumo3 Kdm3a
Kiaa0319l Meig1 Misfa Mns1 Mycbpap Neurl1 Nsun7 Pafah1b1 Pcsk4 Pfn4 Pla2g3 Pln Poc1b Prkaca Psme4 Rnase9 Rnf8 Ropn1 Ropn1l Rsph6a Selenof Semg1 Slc22a14 Slc26a3 Slc26a6
Slc9a8 Spaca1 Spag16 Spag17 Spag6l Spef2 Spem1 Spem3 Spink1 Sppl2c Stk33 Svs3a Svs3b Sycp1 Tbc1d20 Tbc1d21 Tbpl1 Tmprss12 Tnp2 Tpgs1 Ttc12 Ttll1 Ttll5 Txndc8 Ube2b
Vdac3 Vps13b Yif1b Zmynd12 Zpbp Zpbp2

Identifier: GO:0007286
Synonyms: spermatid cell development; spermiogenesis
Parent terms: is a germ cell development; part of spermatid differentiation
Child terms with annotated genes: acrosome assembly (47); spermatid nucleus differentiation (33); sperm individualization (3); sperm capacitation (32); sperm flagellum assembly (72); manchette assembly (15); manchette disassembly (2); intramanchette transport (2)
